Gene set: endotoxin
Species: Homo sapiens
Database: Harmonizome dataset GeneRIF Biological Term Annotations
Set type: biological term
Association: gene-biological term associations from literature-supported statements describing functions of genes
Measurement: association by literature curation

Genes (51):
ACAA1, ACOD1, ADAM17, ADIPOQ, APOA1, ARHGAP35, BPI, CBX5, CD14, CLCN3, CLOCK, DUSP1, EDN1, EHMT2, EPHX1, F2, F3, FLT3LG, GH1, GSTM1, HIF1A, HSF1, HSP90B1, HSPA1A, IL10,
IL17A, IL32, IL4, IL6, IRAK3, LBP, LY96, MAPK14, MIF, MIR146A, MYD88, NFKB2, S100A6, SIRT1, SIRT3, SIRT6, SMAD4, TGFB1, TIRAP, TLR2, TLR4, TNF, TNFAIP3, TNFSF10, TRAF2,
TREM1
